Organism: Homo sapiens
Source: Harmonizome dataset DISEASES Text-mining Gene-Disease Association Evidence Scores
Set type: disease
Association: gene-disease associations from automated text-mining of biomedical literature
Measurement: association by text-mining

Genes (2975):
ACE TNNT2 CRP TNNI3 ITGA2B PLAT NPPA APOB MB INS SCN5A AMH PIK3C2A NPPB PLG COG2 APOA1 LPA MYH6 REN NOS3 ALB IL6 MYBPC3 VWF
SERPINC1 PLN F3 F7 ETV3 SELP SOD2 KNG1 SERPINE1 TNF APOE DNAH8 GJA1 F2 LDB3 MYH7 EDN1 GATA4 AKT1 CETP MMP9 TPM1 ICAM1 ADRB1 GOT2
HMGCR PPBP PON1 LMNA CAT LPL MMP2 UBAP1 CASP3 FABP3 GPX1 CKB AGT RYR2 LDLR ADM MPO GPX5 GPX4 APOC3 VCAM1 MGAM CCL2 CYP2C19 CKM
TIMP1 NKX2-5 CSRP3 SELE LDHA MTHFR F5 GOT1 PLA2G7 IL1B TTN AGTR1 IGF1 PCSK9 PF4 EDNRA SERPINF2 CKMT1A BAX TBX5 APOA2 VEGFA CD40LG NR3C2 CD34
CKMT2 AVP FN1 CKMT1B LEP PAPPA TGFB1 SMUG1 ATP2A2 CD4 CST3 ITGB3 HBA2 MYL2 PLA2G1B F8 PTGS2 VASP IL10 PPARG MMP1 F2R ELN CXCL12 CASQ2
DMD MME TFPI EFS MYL3 HBA1 NOTCH1 MYBPC2 CD79A PROM1 THBD NPPC FGF2 PRKAG2 PKP2 ADCY2 DNTT CTF1 LDHAL6B HMOX1 OLR1 NPR1 PPARA ATP12A ATP4A
TLR4 ADRB2 BMPR2 PDE5A LCAT GJA5 DECR1 APOA5 DLL1 CASQ1 MMP3 LDHAL6A GUCY2C KCNQ1 RETN CMA1 HPR HP TSPO F12 PRRC2A SPP1 ACTC1 PPIG MLX
GDF15 HCN4 SCARB1 CS ABCA1 ANXA5 HLA-DOB SGCD FBN1 CXCL8 PROS1 ERAS CA5B POMC PTPN11 LDHB PDLIM1 MEF2C HSPD1 HIF1A IGLV2-8 TTR STAT3 LDHC SLC8A1
JPH2 CD36 KDR TF JUN PGF IRF6 GP6 NPY SIX4 PCLAF CYP11B2 UTS2 ITGA2 PTGIR LAMP2 FGF1 FTH1 ACE2 KIF6 ITGAM PYGB PYGL USF1 IGLV2-14
FTL TIMP2 TBX20 PTH ESR1 HTRA2 BBS2 ANGPT1 PYGM MGP DSP KMT2A TIMP4 ALDH2 GCG HSPA4 ALPL IL18 CAV3 GAPDH PDZK1IP1 PER1 ALPP ALPG TNFRSF11B
GGT1 JUP TXN CD68 IL1RN RYR1 MEF2A TBX1 HAND2 LGALS2 POU2F3 SCAI SULT4A1 PER2 DSG2 KCNJ13 TNC LATS2 FBXL20 SCN3B CALCA HMGB1 GRK2 GPD1L GHRL
ADORA1 KCNH2 SHBG KCNJ2 UBR5 TPTE CALM1 SCO2 PLAU PON2 CXADR VCL SHF CYP2C9 AAAS MPIG6B DSE TAC1 CP TAFAZZIN CCN2 OPN3 GSR LCN2 F9
CDH5 THBS4 CHD1L RBM20 TMSB4X SMAD2 ALOX5AP NOS2 CALM3 CALM2 ELP1 PTGS1 KCNJ8 ADA C5AR1 DPP4 MMP14 SCARB2 CREM HEY2 SAA1 TLR2 MTTP LIPC TNFRSF1B
TRIP12 EMD GNB3 TNFRSF1A F10 FUT2 HAND1 CPB2 CYBA MLC1 GJA4 MYOZ2 JAG1 PARP1 GJC1 FGB KCNJ11 GLB1 TBXAS1 KCNA4 KCND3 AMPD1 CRYAB LCK MDH2
MDH1 MYOCD ABCC9 ABO KCNE1 CD40 ISL1 BMP2 NCR3 PPT1 SEBOX GNAQ IL2 CBS PSMA6 CCR2 PHACTR1 ESAM FBXO42 APOH MAPK14 LTA CD1C SRF GSTA4
GP1BA GAA MAPK3 SOD3 GSTA1 CD59 GLA MYEF2 APLNR GSTA3 FOS MYOM2 GSTA2 MTOR SELL CACNA1C MYL12B APEH SORT1 PRF1 APOA4 CCR5 EPO PSRC1 SIRT1
KCNA5 ANKRD1 FBL GPANK1 MYDGF TXNL4B UCN ERBB2 OR10T2 GATA6 CELSR2 COX5A CARD17P TBXA2R LDLRAP1 GATA5 PPIF KCNE2 FBLL1 DSC2 FPGT PNMA2 GAP43 TERF2 NANP
GRN CAV1 GSK3B RANGRF BTN2A1 ELANE IGLV3-9 VKORC1 CORIN MMP8 FLT1 IRX4 RNASEH2A NGF PRG4 AHSG FXN NOX4 NT5E SELPLG OR4F29 MIF ALMS1 BNIP3 EXTL1
CYP3A4 BECN1 KLF10 ITGB1BP2 PLA2G2A LGALS3 PLTP SST JAK2 ZNF667 LRSAM1 TPM3 GOLPH3 ATP2C1 AQP2 ADO TIMP3 FBN2 HSPA1A NDUFS4 AFG2A BCL2 OR10K2 GRB2 ACTB
ACTG1 BCL2L1 CPB1 PRIMA1 COL1A2 NPR3 CASP9 MBTPS1 LARS1 TH CXCL16 HCN2 FASLG ARL6IP5 CTSD LOX ADAMTS13 GUSB C3 F13A1 EPHA4 MESP1 PER3 CADM1 SOS1
PLA2G10 INTS11 HRAS LIPG MECOM KCNIP2 IDH2 PTGIS PROCR IL1A CD63 SRC CAST AMD1 SCN1B ECE1 UCN2 CSN1S1 THUMPD1 FHL1 SMAD3 YME1L1 TGM4 TBX18 IGFBP3
TNNI1 NFKBIA ATP1A1 AGER LST1 MYLK GNB1 MMP13 FOXP3 IL33 DCN RAMP2 TXNL1 PON3 TP53 SIRPA NONO ANGPT2 ADRA1D HFE FGA KCNAB2 VMAC MAPT THY1
HLA-A PPARD CLEC2B CASP8 SHOC2 HBD RAC3 MYPN SH3BGRL S100B ENPP1 ZFPM2 PIDD1 RAC1 HLA-C MCAM SHC2 CTH ZIC3 BCHE SULT2A1 PIK3CG PTCRA AIRE COL18A1
CLEC3A FADS2 EIF2AK3 BRAP ILK NRG1 SLC6A4 CDH2 CYGB SERPIND1 PPP3CB CTNS ALOX5 ZNF627 IL2RA KHK DBH TAS2R50 AHR BMP4 UCP3 MLYCD PRTN3 FLNA NDUFS7
IGLV3-10 BGN ESR2 ADD1 MTHFD1L CCNA2 CCL3 MMP7 HBB TRPV1 SPARC DNM2 NAMPT CCL13 TMEM70 UCP2 BDKRB2 MSTO1 PCNA CLEC10A MEGF6 MKKS ADRB3 CRIP3 FDPS
TCAP ABCB1 TNFRSF4 CHGA BSG PFKM P2RY12 NUTM1 FABP2 ANK2 SLN CNMD MYL7 SH3BGR TNFSF4 MYL12A SH3BP5 TFAM MTR COG1 IGLV5-48 EVC SLC6A2 MAEA PPP1R12A
PLIN1 CCL5 CSF2 LYZ WAPL S100A1 BMS1 SERPINA5 MIB2 ACAP3 RGS18 BMP10 DSC3 KCNE3 LRRC10 MMP12 VEGFB CITED2 EDA SLC25A4 TCF21 CA2 ACSL1 ADCY6 THBS1
USO1 IL4 RAMP3 IL17A FBLIM1 SPINK5 CD151 STAT1 ACADS SCN2B ATP11A SPSB1 KLK1 HSPB7 CALCRL SPIC EPHX2 FADS1 AK1 RER1 NFAT5 AIFM1 CSF3 SAA2 ATIC
FDFT1 S100A9 NEBL RRM2 SCN4B XIAP FGD1 HCN1 CDKN2B ADIPOR1 GLS ACOT7 DDAH1 NCBP1 PDYN HPSE2 HES2 KLK3 B2M ABCC8 THBS2 SRI ADAMTS1 FGG PTGDS
MYD88 CILK1 PTP4A1 OR13G1 NFATC4 ABCG5 FRMPD1 CYP2J2 CTSB NFKBIL1 GET4 LEPR MAPK8 NAP1L2 SERPINA4 CNR1 CYTIP CPN1 DNASE1 OBSCN CD44 IGLL5 CACTIN CABIN1 CYP7A1
HEY1 DTNA ANG ST20 ZBTB48 PRB3 ARRB1 NPS MAD2L2 KIF1B TRDN EPOR CAMK2G AMY2A PTER PNPLA2 OR10R2 CX3CR1 HGF MYL11 SAMD11 KIF2C SLC6A1 RERE FICD
CACNB2 CA3 HLA-DMA AVPR2 OGDH ARHGEF16 TRIB1 INA CXCL10 ACP3 SLC25A6 SLC17A5 GLS2 MMD PDE3A PITX1 BMP2K HGS ADRA2C CREB1 GCLC LRP8 BDKRB1 BGLAP MAP3K5
CILP2 GLP1R FBXO32 GSTM2 WDR12 IARS1 SERPINH1 MYH15 G6PD EGFR AQP7 CALR UTS2R IL6R MIR21 EGR1 RPS6KB1 ADRA1B GCLM APOC4 ACADVL KLKB1 MAP9 MBL2 FGF4
IL31RA CTSC CR1 SLC6A15 RCAN1 CXCR4 CXCL9 CTSS AOC2 WDR20 EED NR1H4 CHRM2 JKAMP MIA3 LAX1 PRAC1 SMAD7 CD55 ATP5PF FAT1 SDC4 CYP2D6 TFG SERPINA6
P2RX1 GHSR PRSS21 APOC2 PGRMC1 IVD FXYD1 HDAC9 LIG3 SOAT1 HSP90AA1 TMEM43 CYP2D7 FOXO1 AOC3 RIPK4 CYP1A2 HOMEZ PRSS30P COL3A1 SCD ENTPD1 IRX5 CD163 DDIT3
FIP1L1 ADORA2B DAXX SCN8A DES GET1 HRC SGCB SLC25A20 TBX3 ADAM17 RBP4 SCNN1D HDAC5 DAND5 SCGB1D2 IGFBP1 EXTL3 TRIM37 HLA-DQB1 KCNE5 SERPING1 SREBF2 MCM8 OR10A4
CFC1 AKR1B1 RAMP1 WRNIP1 PMM2 BLVRA VAMP8 TRPC3 SSX2IP EDN3 YIPF1 PRKG1 WDFY2 FSTL1 NR3C1 PHF12 TRPM4 PTEN FHOD3 NPTXR VCAN AGL RRM1 IRX2-DT ADORA3
MET SLC9A1 TUBGCP4 BAG3 LPAL2 TBX2 DNAJC19 PDSS1 SERPINB6 FHL2 EDN2 OR10K1 HLA-DRB1 COLQ RALGDS PTCH1 THAP5 CAMK2B EGLN3 ITGA4 MEN1 KRT3 SELENOS ADIPOR2 ATF6
NSD2 ACTN2 DCPS TNFRSF14 NLE1 MATK FCGR2A CDKN2A SUCLG2 TLR3 TAGLN TXNIP CCDC27 PTH1R CDK11A TNXB WASF3 TFAP2B SLC6A7 SCN3A LUM LAP3 PPIA MEFV COX15
SLC30A2 ADRA1A SECISBP2 ACTA1 TNXA MTARC1 PRMT1 CFH PSMC6 CRAT CACNA2D1 SPTBN1 ROCK1 ADH1B PROKR1 MON2 RLN1 CEL LRRC4C ROCK1P1 MON1A HLA-B NANOG RPIA C1QTNF12
SELENBP1 MAPKAPK2 PITX2 PTGES VIP HSPA8 C4A ACO2 FBXO2 PDE4D NALF2 ADAMTS7 CFD RUNX2 CEACAM8 PTGDR NES DAG1 P2RY1 FGF23 FGF21 APEX2 VDR ITGAL SGCA
COL1A1 TBPL1 GPX3 CCR1 DDAH2 NDUFS2 ITPR1 ADM2 NFATC1 S1PR3 ABCC6 TLL1 APOC1 NPL CRH GSTT4 GSTT1 HTN3 PTPN3 HRG CD86 PBX4 NAAA DMGDH THPO
PALLD HADHA CES1 TNNT1 PATE1 GGT2P IFNA6 PAAF1 LTA4H TP53INP1 RAC2 CYP2C8 FOXJ2 NDUFS3 FBLN1 MYBPC1 WRAP73 TRIM63 GTF2IRD1 ERBB4 CTSL MYH11 PCSK7 FTO INPP5F
MYOZ3 CCDC117 LYRM1 ZFP28 WIPF2 FKBP1A PLA2G12A IGLV9-49 YARS1 NOX1 GTF2I ABCG8 ALOX15 NLRP3 EXOSC4 PRDX3 TNFRSF12A HAMP ANXA6 MYOZ1 PDLIM3 GALNT11 DOLK ACKR5 SACS
SOCS3 TAB1 MSTN SHD TGFBR1 LAG3 HSPBP1 PKLR CTSG IDH1 IRS1 SCN4A ENO3 KLHL27 MIR146A DGKZ CCL7 RHOA UCN3 DNM1L TGFBR2 FPR1 LBP CLCN6 SLC35B2
POPDC1 TES CD19 NPC1L1 XDH MACO1 DCT SIRT3 AQP6 CYREN UAP1 ERN1 RNF19B ANK3 TFRC GSN VPS13D DNAJC16 BMP1 KCNMA1 MAP2K1 GNA15 BRINP3 CFAP74 PTMS
PCOLCE MSRA AR PTPRN2 ITGB2 GSTM1 CD69 CYP4F2 HVCN1 HADH SLC50A1 SAR1A S100A8 SREBF1 INSR CD3D ACHE PPARGC1B CSN2 RAP2B TBCE GH1 HDAC2 DYNLL1 CTLA4
TNMD MNX1 IFNA1 NAV1 COMT RAB1B CAND2 MASP2 ARG1 FCN3 ALLC OCM2 DNASE2B IGLV1-36 CHD1 TOR2A MYBPHL PPAN PDGFB ATP6V1G2 TLR8 PRAMEF20 ANXA2 HIRA CD1D
SPRED1 TGFB2 EXT1 C16orf82 ARF3 WASH7P EPX DHDH BCL2L11 GNA11 LIMK1 COQ9 SLC2A1 MYH7B FANCB SIX5 CSN3 REL TGFB3 WASHC1 FBXO17 ARRB2 KL WASH6P LRPAP1
DBT SLC35E2B TBX21 KCNJ12 NFKB1 IDS IDUA IGF1R AADACL3 KCNMB1 CX3CL1 NAT10 MAP2K2 MYOM1 ADH1A BDNF NOS1 NCAM1 PKM FOXG1 ACTA2 NF1 SLC25A3 AMDHD2 HGD
ACOT2 NFE2L2 GALNT2 PPARGC1A LXN CHD3 TRIM72 PDE4A LIPE SH2B3 CXCR2 IGLV5-52 WARS1 MC4R MARK3 NR1I2 FBLN2 CYP2E1 NEXN ATP10D ACYP2 RAPGEF3 EDNRB GLRX NR1H3
RPS6 OR6B2 COA5 ISM2 LBR PPP3R1 CDK5RAP1 SEMA3A MMP25 PDGFRA ITPR3 HSF1 SLC5A4 FKRP MID2 COQ4 PDCD4 SARDH IL18BP IRF3 KLF2 MIR210 CRELD1 MAP4 ABCG2
CTRL NFATC3 SMAD4 GATAD1 PLGLB1 DUOX1 NTS A1BG SLC20A1 DIABLO ENPEP ILF3 ABCG1 ACOT13 P2RY11 PPAN-P2RY11 MEMO1 HOPX ENO1 PDE3B CARTPT LRRN1 EEF2 DYNLRB1 FOXC2
RPL13A CPLX4 GNLY FOXO3 MYLK4 TDRD10 NDUFB9 MYSM1 COA6 COMMD4 BAD ACVRL1 MACF1 SRSF2 MAPK1IP1L CCL4 APCS PDGFC PRKD1 RXRA TFB2M FCF1 CELA2A B3GAT1 PLXNA2
MAVS ADRA2A HAVCR1 ATM TYRO3 P2RX3 BET1 ATL3 CIITA DUOX2 PLOD1 STXBP5 MRTFA SLC22A3 SIRT7 ATG5 TNFRSF25 SCO1 INSIG2 HPGDS AGTR2 CHD7 FOXD3 ATE1 CNOT1
CCR7 SYT1 RPTOR PXDN MRAP SRY HLA-DQA1 S1PR2 MRS2 MARS1 MIR133B CAV2 MRC1 EEF1A2 PIK3CB CD80 DRC11 POPDC2 C12orf43 RRP12 SENP2 FAM174A MAK16 CYP2B6 AFP
ANK1 TYK2 CLPS EPHA6 KLF6 M6PR APOM PEX10 MYOD1 P2RY2 ZNF197 AMBP NADK CLU ADORA2A ENO2 LTF GZMM KLHL17 ZFHX3 TOP3A NVL CLEC3B CD276 POSTN
STPG1 OXTR CAVIN4 TRH AQP1 CA8 INTU GPIHBP1 TBX15 PDIA3 LRP5 PTGER4 GFAP GNAS FUT4 LIMS2 ANO7L1 FOXH1 ROCK2 OCM DPT CYP4V2 SLC71A1 IGF2R FOXP2
CD2BP2 C1QTNF9 SDC1 CEP104 MARCHF11 RAVER1 MRPL51 FBLN5 SLC22A5 RIPK1 FMN1 CYLD SLURP1 SLC6A11 RNASE3 NDUFA5 ZBTB17 SUMF2 PTAFR SRR MYOG CCR4 EPHA2 CMAS MMUT
CHIA GZMB COL5A2 ZFYVE9 FGFR1 SERPINA1 ALDH4A1 FAM131C DVL1 ARL15 ASIC3 HNF1A LPCAT3 IKBKB CUTA PLA2G5 SHH EEF1A1 RTN4 CYSLTR2 SIRT2 MTM1 OSM MAP2 RAET1E
ABRAXAS2 BAZ2B ST6GALNAC4 TRPV4 EHD1 STAT4 GCH1 BBOX1 ELSPBP1 DFFB LRRC38 PLA2G6 DNASE1L3 DPF2 GYS1 FADS3 FUT3 DLG1 GP9 ZC3H12A AKR7A3 F13B IFNB1 RFC2 MANEAL
H6PD GAS6 SIRT6 LY86 NACAD LIMS3 SPRY1 ERBB3 TNFSF10 EHD3 IL12RB1 OPRK1 ITLN1 MARCHF1 PPP3CA KLK15 CYP27B1 DPP6 TYW3 MASP1 EXOC2 C1R MCAT FABP4 IRX1
GALNT16 RRS1 TRPC4 OLFML3 APOBR CAVIN2 GDF1 CHI3L1 NAA50 HCAR2 IFNA2 GORASP2 HMGA2 PMS2P1 KCNJ5 HLA-DRA TBC1D32 SNRNP70 SLC36A3 SLCO1B1 HES5 CDH4 CLTCL1 LIMS1 GIN1
ZNF74 G6PC3 MSX2 ACP6 LEFTY1 BMPR1A CLNK PTF1A PRKAB2 NMT1 IGLV1-47 B3GAT3 DUOXA1 CNTN4 SOX4 ELMOD2 DEFB135 UNCX BIN2 INVS FOXF1 RFX6 BCOR PCDH18 NODAL
DEFB134 ALYREF STAB2 TRIM25 SNRPA1 OR3A1 VANGL2 ECI1 PCSK6 COX16 MSX1 MT-ATP8 GALNS ACTN1 TEF HIC2 CALN1 CHM EXD2 IPPK SRGAP3 SSNA1 SLC25A16 ZFPM1 ADAM21
SUSD6 POLL FBXW4 SLC39A9 TMOD1 NOTO SEMA3C SETD7 MEGF9 CLCN1 SNAPIN SMC1A NR2F2 CNTN3 TRIM21 RMND5A FOXC1 AVL9 SMYD1 TFAP2A ERH EVC2 FGF8 NSD1 DCAF5
SLC8A3 ADAM19 TOP3B IKBKG HSF4 CUX2 BUD23 PKD1 CROCC NSUN5 WNT1 DVL2 BAGE2 SYNJ2BP PEX12 SLC38A4 MED13L BCL7B RBM10 FOXO4 DHCR7 ASXL2 COL5A3 RANBP17 ACVR1
FGF9 MRTFB GLRB TBL2 TBCD BARX1 GREM2 UBTD2 SOX11 SNX8 TAMALIN ACVR2B ARID2 LCLAT1 MTRR ATRNL1 JARID2 PLAC8 MAP6 NR2F1 CRKL BCL9 PRPSAP1 MPG FAT3
AURKAIP1 SOX9 BANF1 PIR TNFSF8 LSR LY6E DSCAM TFAP2C STX18 NEIL2 NAA60 NELFA FMOD NPHS2 BAZ1B PINX1 FYRD1 HACD1 RAB23 ARR3 PPP1R14C FBXO8 ACYP1 MAN2C1
NPHP4 SRGAP2 ANGEL1 HNF1B MYRF SLC3A2 TNNI2 PBX3 SMOC1 C1D SMAD6 RING1 AXL FOXQ1 CFC1B XYLT2 TUBA8 BCL7A PCDH8 RBM41 SLC19A1 FBXW11 CD70 MYH10 ATP2B2
TNFSF9 PSMA1 CPLX1 MEGF8 MVD IPO7 TSPYL2 PDP1 SP7 CCNL2 BMP5 SH3PXD2B RCN1 CYP2A13 COL2A1 CKAP4 PBX2 CDC45 TARP COL11A1 JMJD6 TBX6 GNB1L APPL1 HOXB2
HOXB6 MAP2K5 ESPN ACVR2A RO60 PAX3 EYA4 PQBP1 SRSF5 UFD1 ACKR3 GH2 LACTB RSPH9 GRP MYH4 RAB43 STRA6 HHIP STK25 PDE1A NIPBL TRAT1 NDUFV2 CKAP2
NDST1 OR7E87P LTBP4 IRF2BPL PKD1P6 HLA-E ZNF213 NOTCH3 STK3 AGPAT2 PDE9A GPR132 HOXC9 LY96 PAFAH1B1 NDUFB10 ELOVL6 POMT2 SURF1 SLC9A6 STRADA SMC3 EPS15L1 HPGD EIF1AY
GLRXP3 GRAP EOMES NOTCH4 FOXL1 DVL3 FLVCR2 LARGE2 VIPR1 SEMA6A NRAS ATP6V0A2 SPHKAP CALR3 DDX39A LMBRD1 MID1 WNT5B STK26 SLC34A2 ADA2 PDS5B CELF4 SGCG FBXL15
PTCH2 THRB CASZ1 MCTP2 SALL4 IFNA13 RPS2 EHMT1 KIF27 PAGE5 AUTS2 CELF2 BNIP3L ADRA2B SPOCK1 GFPT2 HTR1F SCX VCX CRCP CYP4A11 DYNLT1 GALNT13 OSTM1 CPLX3
NPAT VCX2 KRAS HES7 COX11 LTBP3 MYOT PFKL SLCO2A1 TRPC6 IL5 NTSR1 PRAMEF10 ALDH3B2 CLCA4 GLI3 GPAA1 COL6A2 LEMD3 DCAF17 ATRN SOCS1 AQP9 COX10 FLNB
GFM1 SLC27A4 IBSP RBFOX1 DLG3 BSCL2 VCX3B FNDC3A TREX1 RNF128 LTBP2 GALNT15 FHOD1 GAPDHS SMC2 LAMA2 MYH2 HOXA5 TSHR DICER1 VCX3A SIVA1 CLCA2 PKIA FOXP1
BTNL9 C1QBP ID1 TGFBR3 TRPS1 CAMP ZMYM3 ACADM SLK PKD2 AARS2 PDCD1 ATF2 CT45A1 SLC2A12 AGRN HMGB2 SLC7A11 GAB1 MYF5 KAT8 GPX7 TCIRG1 MFAP4 RRBP1
LRCH4 TSFM ARHGEF4 CLCN7 ZFHX4 ISM1 UNC45B HAS2 CLMP HPD BRAF LHB BMPER S100A5 GRAP2 FOXRED1 GPC3 PDK4 HOXB7 RFX1 BAMBI CYCS EFNA5 CPVL TAX1BP1
MTHFD1 LMOD2 IFNA5 ZYX PHOX2B AMT KPTN PEX19 MPP3 VARS1 MRM2 KLF15 COQ6 JPH1 SSRP1 LOXL3 BMP7 FTMT IGBP1 SAE1 RAI1 BBS7 PPP1R1A BIN3 NTRK3
OBSL1 B3GLCT CCNDBP1 G6PC2 RHOU ADD3 BBS4 TCN2 FAM120A PABPC1 AKAP1 GGCX BMP3 RPSA MAD1L1 ARHGEF12 MLIP IL17D UBR1 BCAR1 NPTX2 NDUFAF1 ETV6 RAD23B FGF10
LPGAT1 CACNA1G NOCT CFL1 PKN2 SLC4A1 NOVA2 OR5K1 DNAJA3 RAB27A PDGFA CTSV PPP2R5A MINK1 MED15 SULT2B1 OGN KCNN1 COQ8B TRPV6 MUC21 MAOA JAG2 LMOD1 SKP1
MTO1 CLIC1 GDF3 WNT3A CCL18 DNPH1 OAT RBMXL2 AK2 IARS2 INSC RSPO1 NECTIN1 MYH8 CD27 CD3E FOXD4 ALPK3 ZNF80 HOXA1 FAT2 ANO1 CYB5R4 COX7A2 FMN2
CTAG2 AGK BBS1 MARCO SALL1 SMAD9 ADSL HHEX CENPB COL5A1 MRPS22 GCNT2 PGM1 MYO6 CAPN2 GNPDA1 COQ2 TNNC1 CYB5R5 KIR2DL4 CYB5R1 RACK1 PDE4DIP SNAI2 PFKFB2
MYH3 CYB5R2 UTRN IRF7 ANKRD2 RMI1 HIP1 CXCL6 ELAVL2 VPREB1 ARF1 HLA-DQA2 ALDH1A2 HMOX2 CEBPD CDKN1C SAMD4B ARRDC3 PICALM TMOD2 PARM1 PIK3R1 TIMM17A SSB PIGY
HADHB NEDD4L SPTAN1 NEDD4 JPT1 CAMK2D RHOJ FGF19 ROBO4 FLT4 ALG12 ROM1 BCO1 CACNA1D OPLAH ACAD9 CACNA1B FBLN7 RUNX1 CSRP2 PLXNA1 ENTPD2 MYL9 KLK11 CTNNA2
XYLT1 GRHL1 NDE1 ONECUT3 GLG1 MN1 YWHAH TTC34 RRAGB IMMT CHST3 CHRNA7 MBD2 RTP4 GZMA FKTN RNF34 COX7A1 MIRLET7E LGALS9 PROC MED13 MAPK9 KCNE4 SLC8A2
XPR1 CLCA1 SLC1A5 CPSF4 SRPX2 FZR1 CHRFAM7A COX17 AKAP5 ZNF185 TFB1M BAG6 CDON MINDY3 LAMB4 HDLBP XK THOP1 NR0B1 ANO5 CSPG4 URB2 TCOF1 HMX2 HLA-DQB3
SOAT2 LINGO1 PKHD1 AIP GPR50 KCNA2 KRT84 CCNE1 PHB2 SYNE1 MYBPH AATF EP300 KCNJ14 SNRPN NUP93 CACNA1S ATG14 TRAPPC9 PHGDH CFP LSS FKBP1B IL17C LNX2
TPH1 KCNH1 HSPB8 GRIA2 RPS15A CLK1 MUC5B MOGS NOX5 ERF LRP6 HCCS GAB2 POLB PRAMEF6 DKK3 DOCK8 TEAD2 POMP CYP21A2 UBA52 TXNRD2 CDH11 NNMT MOGAT1
ZSCAN1 DYNC1I2 DLX5 MUS81 ATP2A3 UBE2G1 FBXO21 METTL13 C1orf174 CMC4 AK7 EMILIN1 HSPA9 LIN7A PHC1 NDUFV1 IGLV1-50 AGO2 PEPD DMPK SCG5 CA12 NHS CTNNA1 MGRN1
UBQLN1 SDS SFRP2 HTR4 BBS5 ANXA7 PRB2 RGMB CTHRC1 MYO1C ARHGAP11A MPI OR5K2 TPM2 PLAGL1 RELB HDAC3 TMEM87B ZEB2 SDHA MRGPRE SERPINE2 KRT83 UNC5D RCE1
SFI1 TBK1 RAD21 GPER1 LNX1 ESRRG KLF13 MADD STK4 AMHR2 OPA3 MZF1 DTNB S100A11 CCL4L2 AKAP9 DGCR8 DIO3 FGF16 CCL4L1 SDHAF1 LAMTOR3 PRKCA ALG6 HDAC8
BMF ATG4C HM13 GRB10 IL33R CHAT TLX3 CCDC112 ZNF354B MAP1LC3B2 RBMY1A1 IFI44 KIF21A IPO5 SNTA1 CYBRD1 MED12 SLC27A1 GDF5 NEUROD4 STRN DAAM1 RYR3 H2AC20 H2AC18
H2AC19 ADCY5 TNFRSF11A ADAMTS4 NLRC5 CHRM3 TKT PRL FGFR4 TAS1R1 IGHMBP2 POR LMNB1 TNFSF11 PNKD RDX SMARCD3 BNIP2 IFNAR2 RNF112 TNFRSF18 KCTD13 NKX2-6 ZIC2 COX6A2
TMPO PATJ MED9 NDP MAS1 NCOA6 PRODH CYP2A6 DYSF TMEM245 TNNT3 PERP NOG CR2 MYO7A NOXA1 EFEMP2 HNRNPUL1 F2RL3 AKAP13 NCOA1 KCNK1 SIX6 PLEK2 CPM
JAM3 CTNNAL1 MED26 MYO1E SERP1 MFN1 MYL6 MIA MYH1 SNAI1 F2RL1 CD93 MTHFS ATP1A1-AS1 RANBP3 UTP6 IFIH1 STAT5A GPX6 PSME4 CLEC16A STAC SDF4 HLA-DPB1 KCTD10
DAB2IP STAT2 MYO15A CD58 PTPRF SEZ6L MFAP5 TMEM131 PCMT1 DGCR2 SETD5 PDZK1 ASXL1 ZDHHC23 GPR148 RPAP3 ODC1 RAB10 GPR84 NSUN2 SPAG9 OGA RUNX1T1 PCYT1A PVALB
ESYT1 MIR186 PNP HEXB DR1 AK6 CCDC85B FBRS CDIPT MARCHF2 NKX6-2 ADIPOQ PEAR1 LARP6 INIP ECHDC3 DNAJC5B LPCAT2 ARL6 AP1G2 STING1 ZNF778 KIF9 CERS5 ACAT1
GPT CKLF ZBTB21 SERPINB1 STAT5B SEMA4A BMP6 UBE2Z UFM1 FSTL4 EFTUD2 MAML3 CCNE2 RAF1 DYNC1LI1 NOL9 ASH2L NDUFB5 OPA1 IRAK1 MIR223 KCNK2 NUDT1 GDA PLEKHG3
TMPRSS15 PBXIP1 PDS5A NEUROG2 LPO NUP85 OSCAR HSD17B7 CD8A COX6A1 DNAJC5 ZNF410 ITSN1 ATP7B VPS4B SUMF1 MIB1 OPCML ARMC10 ZKSCAN7 RIGI SEMA3D PSMB10 ISL2 CRIPTO
QDPR EMC3 SFTPB PAPLN JMY POPDC3 LRRTM2 PCCA DNM1 GPC5 NAA10 RHOB SEC31A OR13C4 HAT1 RAG2 RBMS2 TTC8 NTM HTR1A RPS20 ERV3-1 PTPA BTNL2 TBL1Y
MLXIPL IRF9 SCPEP1 SSR1 NEUROD2 ADAMTSL3 BHMT KCNC4 ACR GATA2 RASA3 MEA1 SMARCA4 NELFCD MICA SCIN ATRX MIR22 RGS5 ARX ICOSLG MTMR14 AHCYL2 NCOA2 EDEM1
C1QTNF5 CNOT8 PTPN12 SLIT2 ABCB6 REM2 RHOF SLC6A6 RBMS1 MED29 RPA3 PTPRD AIF1 ID2 COX8A KCNC1 DNAJB9 ATP1A4 KDM6B COL6A1 GYPA PKNOX2 IL16 CDK19 CAMK1
HDAC4 RAG1 PRKY SMN1 MKLN1 CHRM5 PVR IVL NID1 TRDMT1 NQO2 CLIC6 GLUL DRD2 DLD LIFR DMBX1 AQP3 INHA ATP1A3 GP2 TMEM53 AP1M2 SLC22A6 IDH3G
PC YARS2 MED10 ADAP2 SLC52A3 IDH3A PDIA2 NFATC2 ITGA8 AMER1 CDAN1 PKNOX1 TLR9 ACVR1B APEX1 RND3 ARHGAP24 TOX SMN2 PLD2 TK2 TPI1 IDH3B IRF1 SFTPC
TARS1 MTUS1 AP2M1 GAN TMOD4 TDP2 DHCR24 YWHAE NEFM TOP1MT FOLR1 MAPK8IP1 FLNC MAP1LC3B MAGEC1 LEF1 CSF1R EIF2S1 TP53BP2 TP63 PRKX SLC43A2 MAF TFEB SLC34A1
MRI1 CCL23 AURKC SOX18 SELENON UPF3B CDC25A SCNN1A MAFB DSCR4 HSPA1B SIM2 HOXA3 PUS1 TRAC ZNF77 WDHD1 FGFRL1 ADGRV1 ITGB8 MAP2K7 TREM1 UQCRH PPEF1 STAG2
PIP5K1B VPS72 DCLK3 THEM5 MIXL1 SLC7A4 NFKBIE PFDN4 SMOX TCEA1 CHST14 VPS11 HEYL ATG16L1 MUC4 ZNF148 CYB5R3 GRID2 HACL2 SLC11A2 LPP TRPM8 CYB5A PI16 ATXN7
ICA1 ITGB6 MIRLET7C GYG1 TOB1 BMP8B BCAS3 SOX17 KAT6B CRHR2 SUZ12 IGHV1-2 SLC25A19 ATP6AP2 PSEN2 MESP2 TXNRD1 SFTPA1 NDRG2 SOCS5 KARS1 ITGB7 ETS1 KAT2B UTS2B
CENPC ATG7 MYL1 HRH1 SMPD1 MTSS1 NPB SDC2 KCNJ6 TSN CCN1 CDKL5 EPHB3 EVL EIF2AK4 AFF2 ARSI MED19 GATA3 MATN3 CD83 ALCAM CREBBP UTY KLF11
MAN1A1 GJB6 CLC ARHGEF9 ATOH1 SUDS3 HYDIN PCBP2 CYS1 RPS4Y1 NRGN ANKS1A MTDH FGF3 RNH1 HDAC6 KCNJ4 PDSS2 EIF4B HNRNPK LAMA4 TADA3 CSNK2B DHFR C1S
AGA RPS6KA1 RBBP5 CISH PLXND1 CLTC WNT3 HTRA3 RLN2 KRT1 IFI30 CASK GDI2 RGS4 MEIS2 SP8 PTK2 ESRRA UST CDX2 PLXNB1 CLIC2 CD5 ATP6AP1 MAPK1
HOXD13 ASPH RXFP4 CAVIN1 GSS HTR2B PSMA2 SBDS ACAN RNF2 PAOX CHURC1 NME2 NTF4 UBE2V2 KRT9 NDUFAB1 ASPSCR1 CLDN16 AGXT2 NMS HBG2 PNMA1 ICAM2 MDM4
CHD4 GRIA3 CLOCK CCNI HTRA1 PAH MFN2 ZNF423 IL17RA DHX15 RBFOX3 HAPLN1 PCP2 DNASE2 POMT1 TAOK1 VAV1 ACSL3 KALRN P4HA2 ISG20 CKAP5 DDX3Y AQP8 EIF4G1
MAZ FREM1 HK1 CHKA DNA2 EIF4A2 IL27 CELF1 TBX4 CXCR3 CAMK1D MYC TRPM3 GYPC TWNK VIL1 FOXF2 WAS IL22 LINS1 SLC25A5 ADAM23 GPR162 MIR181C TMC6
CD99 STC1 GPR135 ACSS2 WIF1 MMP10 PCSK5 POMGNT1 HYAL1 H1-1 IFNGR1 SPEG VPS13A SLC7A5 PTN RASA1 NUMB TMBIM1 LAMB2 RRAD MC5R BORA SORBS1 IL21 TICAM2
HBEGF BBS9 USP9Y ESRP1 TLN1 LAMB1 RXFP3 GDF11 FGFR2 ATP5PO GRK5 WDR5 TMPRSS13 VCP MSI2 DCD WEE1 ZNF208 DLEC1 RGS6 LCT PLCL1 ETS2 JUNB AKAP10
ATP2A1 USP5 P2RX4 MDK CFTR FRG2B CYFIP2 AARD RFXANK PDLIM5 MED28 PARP15 ARHGAP30 SIX3 DDX3X PDHA1 ADM5 CTNNA3 GYPE ARID1A RELA FOXA2 GCDH MEIS1 CEACAM6

Set: heart disease
A cardiovascular system disease that involves the heart. (Human Disease Ontology, DOID_114)
